microRNA set: Glycosaminoglycan biosynthesis - chondroitin sulfate / dermatan sulfate
Species: Homo sapiens
Database: miEAA, miRPathDB KEGG mature

microRNAs (3):
hsa-miR-1587 hsa-miR-3620-5p hsa-miR-4674
